Organism: Mus musculus
Source: miEAA, miRBase Seed family mature

microRNAs (1):
- mmu-miR-144-5p

microRNA set: GAUAUCA
